Organism: Homo sapiens
Source: ChEA3 tissue library, other lower GI
Content: genes co-expressed with the factor in samples of this tissue

Co-expressed genes (300):
KCNG1, OVGP1, MFSD2A, MSX1, NPDC1, CREB3L4, ATP8B3, CRACR2B, SULT2B1, DACT2, OFD1, IFT27, PRR15, ENTREP1, C21orf58, SAXO4, ARHGEF15, CARS2, CFAP65, SRARP, DMKN, CCDC170, DLX5, DLX6, SPOUT1,
SLC25A1, WDR77, CCNO, HMGN1P38, CEACAM21, SOX17, HEY2, RHPN1, TMEM190, TEKT2, CHAF1A, ECI1, PACSIN1, GPER1, SPA17, SPAG4, EPB41L2, PORCN, NAV2, ALPL, SLC26A4, SRRM1, HOXB4, RNF8, NUDT17,
SERPINA6, RIIAD1, NME7, DRC5, AC004381.6, LRRC46, PKMYT1, PLIN5, HMGN5, GUSB, SPATS2, PCP2, PIAS3, ARHGAP8, MAGI1, CFAP53, CETN2, DNALI1, KRT8P28, CIMAP3, SUFU, PIERCE1, CIMIP2C, CCDC24, FAM174B,
SLC4A1APP1, ZDHHC8BP, FOXA2, MACROD1, B3GALT1, WDR38, TIPE1, RP3-454G6.2, ERLN, HID1, FOXJ1, CFAP126, DYNC2I1, XAB2, CFAP276, DNAAF8, ARFIP2, ZMYND10, CCDC34, MNS1, COL9A2, SPAG8, RANBP1, OCEL1, TPPP3,
EMX2, ARRDC1, NKPD1, TRPM2, DNAI1, CCDC78, DKC1, RP11-710M11.1, CIMIP1, TJAP1, PPP5D1P, AIFM1, NME4, KIF27, IL18BP, CHTF18, KAZALD1, PRR29, LCN12, CAPSL, EMC3-AS1, HMG20B, MORN2, ARMC3, WFDC2,
RIBC2, RP11-23E10.4, TUBB4B, ID3, VMAC, NPAS3, CPM, SYBU, ARHGEF39, STEAP3, CLBA1, SLC27A5, RALY, MAPK15, DNMT1, ZNF692, PPP1R13B, ELAPOR1, HOATZ, CAPS, CDC20B, PPP2R3B, FUT8, FHAD1, LRRIQ1,
RPL17-C18orf32, MT-ND3, FBXL8, DRC1, COA8, SNTN, SMIM22, RP11-331G2.6, ZNF282, DENND6B, TIMCC, NSUN5P2, CFAP144, DNAI2, TCEA3, HNRNPM, SLC25A35, ENDOG, RSPH1, LTO1, LRRC23, CFAP90, AFMID, C22orf15, RSPH14,
CFAP46, DRC3, SYCE1L, MORN5, MYL6B, HDHD3, EBP, CUEDC1, RRP12, SPATA33, SAPCD2, TMSB10, DTX2, CENPM, SLC5A10, CDC20, ADAM15, FRMPD2, HMGB3, IHH, WDR93, GATA2, BSCL2, DERL3, PIDD1,
DUS1L, CCDC146, TRH, SH3GLB2, FAM81B, CFAP251, ID1, PABPC1L, CFAP100, SPMIP6, CITED4, RP11-467J12.4, STRA13, TCOF1, TEKT1, CCDC17, DNAJB13, ATP5F1D, SERINC2, HMGN3, PABPN1, SVIP, MARCHF10, THEM4, PI4KB,
TSNAXIP1, CFAP161, KDM4B, MYBL2, MT-CO2, DRC12, NHERF2, TMEM107, ANKRD66, RP1-34B20.21, CFAP45, ANKFN1, SFSWAP, RASSF7, MTCO3P12, KIF6, LRMDA, CALML4, POC1B-GALNT4, DEGS2, B9D1, SLC46A2, DNAH9, SARS2, TBC1D10B,
KRT5, ANAPC16, CKB, CFAP119, PHLDA3, SLC13A5, PSMG3, ARHGEF19, EFNA4, HMGB1P39, GNAS, TEDC2, FOXN4, IQCN, ARMCX7P, QTGAL, CDT1, LPAR3, CCDC13, SORBS2, RFLNB, U2AF1L4, SWSAP1, RABL6, ZDHHC9,
PLPP2, GTSE1, CFAP107, RP11-352E6.2, CLPTM1L, H2AC11, ICAM2, WDR90, RUVBL2, KCTD1, MAPK9, PTPN2, FAM120B, CABYR, KCNE1, SPC24, DNAAF4, IFT54, GRAP, DCXR, AC006014.7, RASIP1, SPACA9, KLHDC9, KCNK15

Transcription factor: SPDEF (SAM pointed domain containing ETS transcription factor)
